microRNA set: PPP1R9B
Species: Homo sapiens
Database: miEAA, miRTarBase mature

microRNAs (72):
- hsa-miR-122-5p
- hsa-miR-1224-5p
- hsa-miR-1249-5p
- hsa-miR-1298-3p
- hsa-miR-1321
- hsa-miR-149-3p
- hsa-miR-1914-3p
- hsa-miR-2355-5p
- hsa-miR-3144-5p
- hsa-miR-3179
- hsa-miR-3191-3p
- hsa-miR-3202
- hsa-miR-342-5p
- hsa-miR-3652
- hsa-miR-3915
- hsa-miR-3928-3p
- hsa-miR-3936
- hsa-miR-4430
- hsa-miR-4450
- hsa-miR-4476
- hsa-miR-4510
- hsa-miR-4533
- hsa-miR-4651
- hsa-miR-4652-5p
- hsa-miR-4664-5p
- hsa-miR-4667-5p
- hsa-miR-4689
- hsa-miR-4700-5p
- hsa-miR-4716-3p
- hsa-miR-4723-5p
- hsa-miR-4728-5p
- hsa-miR-4739
- hsa-miR-4751
- hsa-miR-4756-5p
- hsa-miR-491-5p
- hsa-miR-5004-5p
- hsa-miR-5191
- hsa-miR-5194
- hsa-miR-5698
- hsa-miR-608
- hsa-miR-609
- hsa-miR-6127
- hsa-miR-6129
- hsa-miR-6130
- hsa-miR-6133
- hsa-miR-637
- hsa-miR-6737-5p
- hsa-miR-6738-5p
- hsa-miR-6742-5p
- hsa-miR-6747-5p
- hsa-miR-6756-5p
- hsa-miR-6766-5p
- hsa-miR-6782-5p
- hsa-miR-6785-5p
- hsa-miR-6794-5p
- hsa-miR-6797-5p
- hsa-miR-6810-5p
- hsa-miR-6812-5p
- hsa-miR-6819-5p
- hsa-miR-6825-5p
- hsa-miR-6857-5p
- hsa-miR-6858-5p
- hsa-miR-6870-5p
- hsa-miR-6876-5p
- hsa-miR-6883-5p
- hsa-miR-7106-5p
- hsa-miR-7111-5p
- hsa-miR-7155-5p
- hsa-miR-766-5p
- hsa-miR-8089
- hsa-miR-92a-2-5p
- hsa-miR-96-5p
